# PSMB5 (proteasome 20S subunit beta 5)

Organism: Homo sapiens
Source: GTRD 20.06
Method: at least one ChIP-seq meta-cluster of the factor in the promoter, -1000 to +100 bp from the transcription start site

Bound genes (340):
AC245052.1, RPS12, SNORD101, IMPDH2, SGK1, POLR2L, ZFAS1, SNORA50C, PHLDA2, SNHG29, H4C16, KLF2-DT, RNU11, DNAJA1, TMEM138, EIF1, ZBTB37, MRPS18B, EIF4A2, SNORA57, GADD45A, CYB561A3, NUFIP2, IER5L, TMSB10,
HEATR5A-DT, RNVU1-14, H2BC4, ACTB, SETD5, ENSG00000269968, RPL3, NFKBIZ, GEMIN6, CFL1, ZFP36, AC093512.1, IER3, RPL12, HSP90AA1, RNU4ATAC, ENSG00000281010, RCC1, CEMIP2, PRKG1-AS1, MIR320A, EEF1A1, SNORD60, RHOB, CYCS,
TPM1, SNORD25, CBX3, MYL6B-AS1, H2BC12, CDC25C, SNORD27, NXF1, FTL, TUBA1A, AKAP2, ENSG00000270069, AC137630.3, ENSG00000255513, AFF1, ID4, H2BC10, ENSG00000237753, STMN1, SLC9A1, CSKMT, RPS20, ADAMTS4, CD44, KHDC4,
DDIT4, RPL28, ENSG00000167774, GDNF, TUBA1B, SLC2A3, PRDX1, SNHG32, THBS1, H2AC13, ARL6IP1, TOB2, ACTG1, ADM, H2AC6, ATF3, GAS5, H2BC21, SERPINE1, NORAD, POLR3D, SNHG3, FLNA, LOC124904154, INTS6-AS1,
TSPAN4, AC034102.3, H2AC7, CCNL1, ADGRL1-AS1, SLC25A3, SNORD54, MED29, MKNK2, VASN, MEPCE, ENSG00000248587, SNORA9, NDUFA7, PPP1R10, CITED2, CCN2, MAT2A, PIK3R3, ENSG00000281311, MTRFR, TUFT1, ENSG00000263934, ARL15, DDX5,
FUS, RPS26, MIR3143, TUBB4B, CEP95, H2BC13, ENSG00000260342, DALRD3, KLF2, DKK1, SNHG19, SPTAN1, FAU, MIR4522, TRAF7, H1-2, ENSG00000255432, SNORD12C, UBC, ID2-AS1, RSRP1, PLK2, MIR5188, ZNFX1, UAP1,
INTS6, SNORD43, ZBTB4, RPS9, H2AC16, SNHG7, HSPA8, UBE2S, H2BC7, CDC25B, MALAT1, CKS2, LDHA, KBTBD2, TOB1, ARL4D, CHRNA1, SRSF7, RPL10A, ENSG00000226419, PPP1R14B-AS1, ENSG00000229947, ID2, WSB1, EEF2,
BX284668.6, PA2G4, PPP1R3C, SNORD48, THUMPD3-AS1, ZFP36L2, C6orf62, ENSG00000273269, TRIM25, RRM2, ADAMTS1, H2AC17, ZCWPW1, FSCN1, IER5, SNHG25, ENSG00000274760, PPP1R15B, FTH1, WDR1, BTG2, ATF4, TPI1, ENSG00000258101, SNORA78,
JPT1, SNHG1, TAF4, H2BC16P, RPS28, PPP1R15A, RNU4-1, ALDOA, SLC20A1, RPLP1, SNHG15, TPM2, PABPC1, AL360012.1, C11orf98, CLASP1, AP000769.2, H4C3, DUSP1, LRSAM1, ENSG00000259788, ENSG00000253603, AL356488.2, H3C12, SNORD26,
S100A1, HNRNPA2B1, HSPA1B, AL365436.2, NDUFAF3, HEATR5A, COL1A1, MIR3190, MIR191, RBMX, H2AC12, AHNAK, GTF2B, BTG2-DT, H4C8, PNP, TUBA1C, AC245014.3, MT1E, SLC1A5, ENSG00000120709, PMAIP1, RPL10, PXN-AS1, BRD2,
PTMA, ASF1B, MRPL49, LOC105372705, SDC4, LGALS1, RPL13A, NABP1, MPHOSPH9, JUNB, ENSG00000277108, SNHG5, HNRNPAB, RPS2, ENSG00000258017, H2AC20, MFSD11, SRSF2, H2AX, EMP1, APTX, MIR3153, SLC3A2, TMSB4X, ANO10,
STC2, PKM, SLC38A2, SLFN11, H1-4, SNORD50B, CIRBP, RABGGTB, SNORD104, RPL32, HNRNPH1, VAMP1, GAPDH, PPP1R14B, CALM1, AL031432.3, RND3, NDUFS2, DDX3X, ENSG00000255198, HIST1H3C, ANLN, TWIST1, S100A13, SRSF6,
AC015912.3, SNORD45C, H3-3B, ENSG00000181222, S100A6, CCN1, TOB1-AS1, UBB, CALR, H2AC10P, H3C10, ID1, SRSF3, SLC16A1, RNVU1-28, LINC01126, SCARNA2, ENSG00000282988, RPSA, TUBB3, RPLP0, MCL1, PAF1, SNORD49A, ABHD5,
LOC101929270, AC092143.2, HSP90AB1, VEGFA, RPS27, H3C1, ENSG00000279491, H2AZ1, H2BC17, NPM1, CALM2, LMNA, MYL6, DYNC1H1, ENSG00000245322
